Gene set: membrane lipid metabolic process (GO:0006643)
Species: Caenorhabditis elegans
Database: WormEnrichr library GO Biological Process GeneRIF Predicted zscore
Set type: genes predicted for the term from their co-expression with genes already linked to it

Genes (200):
egl-44 camt-1 samt-1 T19D12.6 haf-4 fdgt-1 dlk-1 ifb-1 vha-20 dpf-1 rrc-1 kcc-2 maph-1.1 shn-1 C01B10.11 lpr-5 abts-3 vab-19 egl-19 unc-53 lntl-1 kin-1 nkb-1 H11E01.3 nrfl-1
acy-3 nhl-1 ampd-1 unc-52 nkb-3 ZC190.4 C05D12.1 lim-9 bar-1 lin-18 hlb-1 prmn-1 F20G2.3 D2092.4 F13D11.4 gbb-1 ifd-1 rig-3 Y55B1BL.1 pes-7 dhs-5 lron-3 F07A11.4 cka-2 K10D3.4
bam-2 nrx-1 rhgf-1 slo-1 nhx-9 ifp-1 clip-1 klp-4 lin-14 K05F1.6 hum-4 K08B12.1 exc-5 ncs-2 atgp-1 F26E4.3 F21D12.3 Y54F10AM.8 itx-1 pat-2 gei-1 C26B9.3 mans-2 inx-5 frm-3
lim-8 F09B12.3 lfe-2 ptp-1 fln-2 lin-2 inx-1 deb-1 cutl-26 atf-4 pitp-1 T23F2.2 pde-4 fut-8 F42C5.9 saeg-1 F32B5.7 kvs-5 oac-46 pat-12 alp-1 aex-3 unc-82 hda-4 sgca-1
dep-1 T19B10.5 mrp-1 ace-2 mpz-1 ptr-14 tax-6 hir-1 jph-1 exc-7 tbc-7 lev-10 unc-43 spv-1 subs-4 unc-83 syd-1 slo-2 unc-36 C35C5.10 unc-64 Y9C2UA.1 egl-8 rig-6 plx-2
ifo-1 rskn-2 K02G10.5 eps-8 lpr-4 F28E10.1 W05B5.1 ceh-18 test-1 unc-2 mig-39 blmp-1 kin-29 inx-12 cor-1 inx-16 nhr-45 tom-1 R07E3.1 ncx-2 mct-4 gfrl-1 hif-1 eff-1 hum-6
H10E21.5 pmp-2 ifb-2 unc-14 egl-10 egl-15 T28D6.4 nep-2 dnbp-1 syg-1 tpa-1 B0198.3 egl-13 C14A4.12 F14B8.5 C52G5.2 C05C8.7 nep-21 clc-8 C26D10.6 F13D2.1 rpy-1 tmem-24 wdr-62 ZC247.2
inx-13 plc-1 zfh-2 gpa-17 lec-3 C34F6.10 nlg-1 Y106G6H.1 cpna-5 kin-2 unc-49 bre-1 inx-15 lpr-6 dre-1 F44E2.4 C14H10.3 gly-6 spon-1 pan-1 unc-9 soc-2 T13H5.1 fig-1 unc-18
